peripheral nervous system neuron axonogenesis
Danio rerio, Gene Ontology annotations

Generation of a long process from a neuron whose cell body resides in the peripheral nervous system. The axon carries action potential from the cell body towards target cells.

Identifier: GO:0048936
Parent terms: is a axonogenesis; part of peripheral nervous system neuron development
Aspect: biological process
Evidence codes: IGI genetic interaction; IMP mutant phenotype

Genes annotated directly (12):
- dpysl3 (dihydropyrimidinase like 3): acts upstream of or within, IGI with ZFIN:ZDB-MRPHLNO-051128-3, ZFIN:ZDB-MRPHLNO-110107-1 PMID:21108318; IMP PMID:21108318
- her4.2 (hairy-related 4, tandem duplicate 2): acts upstream of or within, IGI with ZFIN:ZDB-MRPHLNO-100105-4 PMID:19084503
- her4.3 (hairy-related 4, tandem duplicate 3): acts upstream of or within, IGI with ZFIN:ZDB-MRPHLNO-100105-4 PMID:19084503
- her4.4 (hairy-related 4, tandem duplicate 4): acts upstream of or within, IGI with ZFIN:ZDB-MRPHLNO-100105-4 PMID:19084503
- her4.5 (hairy-related 4, tandem duplicate 5): acts upstream of or within, IGI with ZFIN:ZDB-MRPHLNO-100105-4 PMID:19084503
- isl1a (ISL LIM homeobox 1a): acts upstream of or within, IMP PMID:21108318
- ngly1 (N-glycanase 1): acts upstream of or within, IMP PMID:35769264
- notch1a (notch receptor 1a): acts upstream of or within, IGI with ZFIN:ZDB-MRPHLNO-041207-4, ZFIN:ZDB-MRPHLNO-041207-7, ZFIN:ZDB-MRPHLNO-070508-1 PMID:19084503
- notch1b (notch receptor 1b): acts upstream of or within, IGI with ZFIN:ZDB-MRPHLNO-041207-4, ZFIN:ZDB-MRPHLNO-041207-7, ZFIN:ZDB-MRPHLNO-070508-1 PMID:19084503
- sema3d (sema domain, immunoglobulin domain (Ig), short basic domain, secreted, (semaphorin) 3D): acts upstream of or within, IGI with ZFIN:ZDB-MRPHLNO-051128-3, ZFIN:ZDB-MRPHLNO-110107-1 PMID:21108318; IMP PMID:21108318
- smn1 (survival of motor neuron 1, telomeric): acts upstream of or within, IMP PMID:23459934
- ssbp3a (single stranded DNA binding protein 3a): acts upstream of or within, IMP PMID:21056553
